Organism: Drosophila melanogaster
Source: Gene Ontology annotations
Aspect: biological process
Evidence codes: IMP mutant phenotype; TAS traceable author statement

Genes annotated directly (2):
- p53 (p53): involved in, TAS PMID:12006672
- mof (males absent on the first): involved in, IMP PMID:22072291

GO term: DNA damage response, signal transduction by p53 class mediator
A cascade of processes induced by the cell cycle regulator phosphoprotein p53, or an equivalent protein, in response to the detection of DNA damage.
Identifier: GO:0030330
Parent terms: is a signal transduction in response to DNA damage; is a signal transduction by p53 class mediator
